Organism: Homo sapiens
Source: Harmonizome dataset GeneRIF Biological Term Annotations
Set type: biological term
Association: gene-biological term associations from literature-supported statements describing functions of genes
Measurement: association by literature curation

Genes (8):
IL10 GJA1 ID2 IFNG GJC1 CRISPLD2 OSCP1 CYP2E1

Set: nasopharynx
The upper part of the throat behind the nose. An opening on each side of the nasopharynx leads into the ear. (BRENDA Tissue and Enzyme Source Ontology, BTO_0000662)
